GO term: medium-chain fatty aldehyde dehydrogenase (NAD+) activity
Species: Mus musculus
Database: Gene Ontology annotations
Description: Catalysis of the reaction: a medium-chain fatty aldehyde + H2O + NAD+ = a medium chain fatty acid + 2 H+ + NADH.
Identifier: GO:0052814
Synonyms: medium-chain-aldehyde dehydrogenase activity
Parent terms: is a fatty aldehyde dehydrogenase (NAD+) activity
Aspect: molecular function
Evidence codes: IEA electronic annotation; ISO sequence orthology; ISS sequence or structural similarity

Genes annotated directly (1):
- Aldh3a2 (aldehyde dehydrogenase family 3, subfamily A2): enables, ISS; IEA; ISO

Genes annotated directly: enables, IEA (9):
- Aldh1a1 (aldehyde dehydrogenase family 1, subfamily A1)
- Aldh1b1 (aldehyde dehydrogenase 1 family, member B1)
- Aldh2 (aldehyde dehydrogenase 2, mitochondrial)
- Aldh3a1 (aldehyde dehydrogenase family 3, subfamily A1)
- Aldh3b1 (aldehyde dehydrogenase 3 family, member B1)
- Aldh3b2 (aldehyde dehydrogenase 3 family, member B2)
- Aldh3b3 (aldehyde dehydrogenase 3 family, member B3)
- Aldh7a1 (aldehyde dehydrogenase family 7, member A1)
- Aldh9a1 (aldehyde dehydrogenase 9, subfamily A1)
